Organism: Mus musculus
Source: Enrichr library COVID-19 Related Gene Sets 2021
Set type: gene sets from coronavirus studies: infection signatures, host interactors and screen hits
Resource: https://maayanlab.cloud/covid19/

Genes (432):
Aass, Abce1, Acadsb, Ackr3, Acp2, Actr2, Adam9, Adgre1, Adipoq, Adk, Aif1, Aldh3a2, Anapc10, Anxa1, Anxa4, Aoc1, Apmap, Appl1, Arhgap18, Armcx3, Arsk, Art4, Asah1, Ascc3, Asns,
Atad1, Atg5, Atp13a4, Atp6v1a, Atp6v1e1, Azin1, Blmh, Bmp5, Bmpr1a, Bpifa1, Bpifb1, Bub3, Bzw1, C1galt1c1, C1qa, C1qb, C1qc, C1qtnf3, C6, Cacybp, Calm2, Calu, Canx, Capn6, Capza1,
Casp12, Ccdc47, Ccdc80, Ccdc91, Ccl17, Ccl8, Ccng1, Ccr2, Ccser2, Cct3, Cct5, Cct6a, Cct8, Cd109, Cd83, Cdh13, Cdkal1, Cdkl5, Cetn2, Cetn3, Cfd, Cfdp1, Cfh, Cfi, Chchd6,
Chid1, Chm, Chmp3, Chmp5, Chp2, Ckap5, Cntn1, Cntn4, Coa5, Cog5, Cog6, Col14a1, Col5a2, Colec12, Copa, Copb1, Copb2, Copg2, Cops2, Copz1, Cp, Crem, Crk, Crnkl1, Cse1l,
Scp2, Ctnnb1, Ctsb, Cxadr, Dctn4, Ddr2, Ddx10, Dgkb, Dhx29, Dnajb4, Dnajc10, Dnajc3, Dpp4, Dpt, Dpyd, Dse, Dstn, Dync1i2, Dync2li1, Dynlt3, Dzip3, Echdc1, Ecm2, Eda2r, Eif1ax,
Eif2s1, Eif2s2, Eif5a2, Emb, Enox2, Enpep, Enpp4, Enpp5, Enpp6, Ensa, Epha7, Erap1, Exoc3, Exoc4, F13a1, F8, Fam32a, Fam91a1, Far1, Farsb, Fer, Flrt2, Folr2, Frem1, Fxr1,
Fxyd6, Galnt1, Gbp2, Gbp4, Gcsam, Ggta1, Gja1, Glt8d2, Gmfb, Gnai3, Golim4, Golm1, Golph3l, Gosr2, Gpbp1, Gsap, Gstm5, Gtf2e1, Gtf2f2, Gtf3c3, Hacd4, Hat1, Hdhd2, Hepacam2, Heph,
Hnrnpc, Hsp90aa1, Hsp90b1, Hspa13, Hspa1b, Hspa5, Hspa8, Htr2a, Ifit2, Igsf10, Il13ra1, Impa1, Inpp4b, Ints2, Ints4, Irf4, Itga6, Itga8, Itgb1, Itgbl1, Kbtbd4, Kcne2, Kcne4, Klhl13, Klhl7,
Klhl9, Lamp2, Lamp3, Larp7, Ldha, Dld, Lep, Lig4, Lims1, Lin7c, Lpar1, Lpp, Lrrc8e, Lrrk2, Lum, Lynx1, Fez1, Macc1, Mad2l1, Magt1, Manba, Maob, Mastl, Mcfd2, Hgf,
Metap2, Mfap3, Mgst1, Mmgt1, Mme, Mmp19, Mmp3, Mob1a, Morf4l2, Mr1, Mrpl50, Msantd4, Mtmr6, Myh10, Mynn, Naa20, Nck1, Ncoa4, Nedd1, Negr1, Nhlrc2, Nifk, Nipa1, Nnat, Nostrin,
Nr3c1, Nucb2, Nudcd1, Nup205, Oat, Ogn, Otud6b, Oxct1, P4ha1, Paics, Pcdhb13, Pcdhb14, Pcdhb16, Pcdhb7, Pcdhb8, Pdcl, Pdgfrl, Pdha1, Pdia4, Pdia6, Pdxdc1, Pes1, Pex2, Pgap1, Phex,
Phkb, Pi15, Pja2, Pak1, Pla2g4a, Pla2r1, Plrg1, Pls3, Pno1, Pnp, Pof1b, Poglut1, Pola1, Polr2b, Postn, Ppat, Ppp1r3c, Prdx3, Prkdc, Prnp, Prps2, Psmb7, Psmd10, Psmd2, Ptgfr,
Ptgr2, Ptprd, Qpct, Rab27b, Rab7b, Rad50, Rbbp9, Rcn1, Rcbtb2, Rdh11, Reps2, Retn, Rgs2, Rnaseh2b, Rnf13, Rnf4, Rngtt, Robo2, Rpl22l1, Rps4x, Rps6ka6, Rrp15, Rsu1, S100b, Samd9l,
Sar1a, Scaper, Cd36, Scarb2, Sccpdh, Scfd1, Scgb3a1, Scn3a, Scn7a, Sdc1, Sdc2, Sdcbp, Sec23a, Sec23b, Sema3a, Sema3d, Sema3e, Serpinb9, Sgcd, Siae, Skap2, Skic8, Slc10a7, Rfc1, Slc1a3,
Slc26a3, Slc2a13, Slc30a7, Slc35f5, Slc39a10, Slc71a2, Slc9a9, Slitrk6, Slx4ip, Smad2, Smc1a, Smc2, Smim3, Smu1, Snx1, Snx4, Snx6, Sparcl1, Spats2l, Sppl2a, Srpx, Ssr3, St13, St6galnac3, St8sia6,
Stam2, Stbd1, Rp2, Stk3, Stom, Stt3a, Stx19, Sucla2, Sugt1, Sytl4, Taf9b, Tcaf2, Tes, Tex15, Tff2, Tfpi, Tfrc, Tlr3, Tlr4, Tmem123, Tmem168, Tmem252, Tmem33, Tmem45a, Tmem97,
Tmod3, Tmtc4, Tpi1, Triqk, Trmt2b, Trmt5, Ttc27, Ttc3, Ttc33, Tusc3, Tvp23b, Twsg1, Uba6, Ube2w, Ube3c, Umps, Usp46, Utp6, Vamp7, Vcam1, Vcan, Vps35, Vps41, Vps50, Vwa5a,
Wdr45b, Xrcc5, Yipf1, Zdhhc13, Zfyve16, Zhx1, Zmpste24

Gene set: 500 genes down-regulated by SARS-CoV-2 in mouse Lung cells at 7 dpi from GSE162113
Study: GSE162113
